Increased Cellular Sensitivity To Ultraviolet Irradiation MP:0008410
Mus musculus, Enrichr library MGI Mammalian Phenotype Level 4 2024

Set type: genes associated with a phenotype
Resource: http://www.informatics.jax.org/

Genes (23):
Chd2, Trp53, Ercc3, Vasn, Ercc6, Usp4, Jund, Prkdc, Xpa, Polk, Rnf168, Atr, Casp3, Hmgn1, Ercc2, Ing1, Ercc8, Ercc4, Xpc, Ro60, Sirt1, Cdkn1a, Rasa1
